# NFKB1 (nuclear factor kappa B subunit 1) (part 2 of 8)

Organism: Homo sapiens
Source: GTRD 20.06
Method: at least one ChIP-seq meta-cluster of the factor in the promoter, -1000 to +100 bp from the transcription start site

Bound genes, continued:
ZNF407 ENSG00000267278 DUSP7 YWHAG ENSG00000257231 ENSG00000242156 RN7SL679P RAD21 SEZ6 CNOT7 ZNF473 AC104071.1 RPL7P33 BNIP3P8 AP002360.3 GPRC6A TOM1L2 H2BC14 LRRC8B RNY4P9 ELL3 AC084706.1 LINC02800 MTX2 RBM44
KLHL31 SELENOF MOB3A ZNF280C FRA10AC1 SFXN3 AC106820.4 MROH3P LINC00466 AP001318.1 TM9SF2 DNM3 LIMA1 HNRNPU TIE1 SULT1D1P ORC6 U47924.2 DDX54 RETSAT ENSG00000236420 AK4 DACH1 CAMLG CTTNBP2
LOC107986375 ENSG00000254554 IQUB RNASE4 EFS TTPAL HSPA12A ENSG00000282946 KLRG2 PRICKLE2 ROR2 RBM6 TNFRSF10A-DT TRGV4 ARAP1 ENSG00000215477 OPTN RSBN1 RPL23A RPLP0P5 HJV RRN3 ENSG00000232203 SYT17 ENSG00000256661
HPS5 LINC02324 RNU6-553P CCDC15 DNAJC27-AS1 EMC3 AC092140.1 BCL2L1-AS1 ENSG00000260815 INAVA LBH C12orf76 AC020719.1 CTXN1 VPS13C TMPRSS11A LOC124904154 LINC01805 GJB3 AC084781.2 TIAM1 ENSG00000281855 AC233992.3 IGHVIII-82 PRPF31
MACC1-OT1 ENSG00000229104 ENSG00000279149 AC106791.2 CT75 BST2 SLC38A7 ENSG00000278621 ID4 KSR1 RNA5SP204 AKAP10 ENSG00000245694 BLOC1S5 IL40 C20orf141 MPG ENSG00000262959 KCNQ5 MRPL14 ENSG00000273154 ENSG00000254112 ENSG00000229593 AC074032.1 FUCA2
AC010245.2 MBTD1 MGARP PANX1 AL139120.1 TTC23L ENSG00000271938 ENSG00000257198 TMEM187 MAGED1 MIA2-AS1 MIR576 NRG4 PEX16 UBE2E1 PIGG CLEC9A DYNLL2 NLRP3 MIR378D2HG AC026369.2 RANBP3-DT MTMR3 DDX3P2 CFAP96
ASB1 SMG5 RFX5 AP001109.1 LINC02310 MILIP RNU6-1308P LINC00327 MTERF3 ENSG00000280311 FER1L4 SNORD65 TTC32 SENP2 ZBTB10 C2orf69 DGUOK-AS1 HECTD3 ENSG00000269388 SCML4 ENSG00000270024 MROH6 EIF5 KIAA1549L ENSG00000236869
ENSG00000270382 IFT172 AC078883.2 SCARNA2 ENSG00000279164 PTTG1IP LRRC37A3 TCFL5 CCZ1P1 MIR433 ZNF436-AS1 LINC02309 H2BC15 AKNAD1 MRPL50 RNA5SP173 Metazoa_SRP SRD5A1 CYP1B1-AS1 STYK1 ENSG00000252993 ANXA3 ZMIZ2 SMIM10L2B DKC1
RUNDC3A TATDN1 LINC02251 PRDM10-DT GLRX3 PKD1P6 RNU6-1121P LINC02275 RPL34P23 RALGDS PADI1 BEST2 LINC01506 RGS1 POLB CSK SLC2A1 PSMB10 CLCF1 RNU4-89P TRAJ28 ENSG00000232412 EDEM2 RAE1 AP3D1
PLCH2 CSDE1 FOXO3 ENSG00000232487 RTN1 ENSG00000139656 MIR6781 LOC124901858 AL358781.1 ENSG00000266304 LINC00939 ENSG00000259475 ENSG00000280309 ENSG00000279464 ENSG00000282988 MLLT6 LRRC75A ZSCAN30 AC007686.2 FLT3 CROCC ENSG00000235734 CFAP20 AC127537.1 PPP3CA
MRPL57P8 SPOPL PMF1-BGLAP RN7SKP54 ENSG00000237590 UBE2T ENSG00000274836 FTH1P22 ENSG00000237861 GALC MIR320A RNU6-2 FAM135B SAMD9L DDX31 RN7SL717P PDLIM5 ZNF56P TMEM192 LINC01531 CHMP3-AS1 P2RY10 NIPAL1 LOC124904546 SCARF2
ENSG00000233292 AP001189.5 TRGV10 AC016773.1 ADD1 TMEM18-DT ENSG00000269026 ZNF423 ECT2L SLC35H1 PLSCR2 LOC729732 STXBP5L AC113133.1 MARVELD1 AP001628.2 ENSG00000236790 ADAM17 HCRTR1 IGFBP7-AS1 ENSG00000262855 LINC02280 AC074327.1 ENSG00000221753 LINC00605
FLAD1 LCE3D SORBS2 TPST1 ENSG00000273184 PNMA1 LOC105370887 AL117341.1 AC126177.2 TAF3 LOC102723670 SLC38A10 CARS1 ENSG00000205433 COG3 HUNK LMNB1 FGF14 PALS2 ENSG00000244653 SLC25A33 CNR1 SNORD38B RPL31P48 PDIA5
AC026464.2 PCDHGC4 FEM1C BCL2L12 LCA5L ENSG00000281162 PAX3 SSR2 LINC01435 ENSG00000280148 GRAMD1B TAS1R1 RNU6-797P ENSG00000256035 NEK5 ENSG00000232022 TMEM134 MS4A1 ASIC3 NOTUM ENSG00000277192 AC121338.2 ENSG00000248236 ASH2L RERE
SIAH1 FAXC AC106037.2 ENSG00000250666 ENSG00000144455 H3Y2 CAPZA1 ICA1L NPL MINDY3 LEMD1 ZFP37 MTMR14 RNA5SP257 LINC02868 ENSG00000269839 AC073133.1 PSMG3-AS1 LINC01307 DOK6 AL139246.1 AL358472.3 IMPDH2 RAC1P7 AL391704.2
C3 SH3GLB1 SPTLC2 JOSD2 CDK17 AC064801.1 MYCBPAP AC026458.2 SMDT1 ENSG00000279693 TRBC2 ENSG00000063587 EXOC6 KBTBD6-DT ERV3-1 H2AC15 GPR146 ENSG00000255022 SELP MIR4754 AC011731.1 CNNM3 ENSG00000224277 SMBD1P THUMPD3-AS1
ENSG00000240677 COA7 INO80E COX15 RNU2-11P SARDH CUL9 UMAD1 NUDT17 RNU6-909P RGP1 LOC100132172 ERMARD AC013724.1 ENSG00000159216 PLXNA1 OR51E1 CRYBG1 ANKRD52 SUCO SCIMP AL139241.1 IER5 ENSG00000267001 ARHGAP29-AS1
CCL11 RAB4A-AS1 LDLRAD4 ZNF528 BMF RFC3 IFTAP EOLA1-DT RN7SL465P CFAP298 LOC124903026 ZNF271P AL390835.1 ADAM33 TCTA MAGI3 TMEM164 NLE1 DDX17 MIR584 PNPLA7 TRUB2 ANAPC4 MIR548AM GABRB3
MIR22HG ZNF572 SCAP SMKR1 ACYP1 PLEKHA3 UBALD2 RPF2 STRAP LINC01695 ENSG00000255315 RPS17P7 BECN2 ENSG00000238094 DIPK2A FBXO34-AS1 AL713851.2 AC104463.1 AC093503.1 MIR599 MAGEC3 SLC27A6 AC015961.1 MAT2A HRK
MGAT2 AC008738.1 GPATCH2 ENSG00000234282 LEMD3 KCNN1 SLC18B1 AC078820.1 PALB2 ENSG00000257052 MTND1P15 AC068189.1 CDH3 AL445645.1 MPPED2 TRNP1 ENSG00000278966 CCDC117 ENSG00000273485 USP32P1 LOC100419668 FGD2 SEPTIN10 ENSG00000253218 ENSG00000197692
AC093424.1 SNW1 ENSG00000218725 PIGC TUSC1 NCBP1 ENSG00000278684 HMGB4 ENSG00000279816 CDCA8 FGD5-AS1 GAL3ST1 HYAL2 AC010271.2 SLC5A1 ENSG00000230832 AC078814.1 UBTFL2 ENSG00000258741 CRLF1 ASF1B MYOCD LOC100130137 SDHA PPP1R18
GLYR1 RNA5SP152 ENSG00000270868 ENSG00000273537 R3HDM4 TRAJ7 MIR567 NOP58 MT-TL2 PCDHA9 TTLL11-IT1 ENSG00000239523 ADCY5 PSMG1 SBNO1 MIR3936HG LDLRAP1 CHMP3 GTF2H5 AC012508.1 SYT5 AC011815.2 AP1G1 PXMP2 TIMMDC1
RNU7-111P QSER1 HMGN1 ENSG00000246095 TRIM10 ANKRD13C AC021188.1 DMTF1 ENSG00000231584 CHAF1A RAD51B COL1A1 EVL AC092718.4 ARPIN-AP3S2 KLHL35 RASGRP3 ABHD2 VPS45 ENSG00000262408 ATP2A2 ENSG00000178636 CBLL1 PPP1CC STK17A
SLC25A29 RIOK3P1 KATNBL1 LTBR GRIK1-AS3 AC020743.3 ENSG00000217643 ZNF532 KLF10 KRT223P AL138831.1 AL121790.1 ZEB2P1 MAFF DLL1 USP5 ARHGAP42 ITCH SCRN1 SATB2 ALDH18A1 RN7SL38P ENSG00000254417 HEYL BNIP3P11
KLF2-DT AMPD1 RNVU1-18 HTATIP2 ILRUN LINC01179 CCR10 SESN3 EIF3D AC008763.1 RN7SL32P RNU6-342P MGC27382 MYCBP2-AS1 PRIM2 TRIM59 ASTE1 RNF183 NEDD8 PLS1 HSPD1P8 ENSG00000226652 FGFR3 LOC101928253 RARRES1
TUBGCP3 PLXDC1 AL162311.3 AC117944.1 AL031123.2 ZNF365 IPO4 ENSG00000270808 ZFP41 EXD2 MIRLET7A2 DNAJC27 AL157400.5 AL135818.2 CD3D GLRA2 MTND6P29 LAMB3 RNU5D-1 AC012409.4 AC074138.1 ARF3 ENSG00000221081 ENSG00000279071 CAMKMT
R3HCC1 PMS1 MTND4LP11 AL023881.1 LINC01192 TNFSF18 C19orf25 VPS37A IQCK FUZ CIBAR1-DT MYL12-AS1 ROR1 NR1I3 BRMS1L MTUS2-AS2 POLR3B ABCC10 HNRNPA1P42 ZNF138 LGR4-AS1 ACAP2 LINC02877 PBRM1 EGR2
RNF144B GSS HPS4 RNA5SP304 LINC03016 MT-ND4 MICU3 PRTG AL137060.3 SNORA40C EBP APBA2 ENSG00000250922 C11orf65 TBCEL DYNC1H1 CACNB1 ENSG00000257341 FAM240A ABITRAM ENSG00000225446 UFD1 ENSG00000259821 KCTD18 ENSG00000254987
ZNF576 CREB3L2 MYO19 RNU5B-1 ENSG00000259799 CALCP HMMR L3HYPDH TMEM132D ATAD2B GBF1 DIABLO CHI3L2 RNU6-283P FZD3 AMD1 DCAF15 CLPS AGO4 SMARCA4 SRSF5 TRAV23DV6 IDH3B MTND5P20 HSPG2
ZNF786 CHCHD6 FPR1 COCH-AS1 ZHX3 Z97989.1 MS4A2 SLC4A4 DHRS7 RGS9BP IGBP1P3 ZNF672 TEAD3 ATP5F1E RPS15 IQCC ENSG00000228262 ZNF317P1 PTBP1 AC090503.2 ENSG00000258018 ENSG00000254433 SLC38A6 CWC27 AF121898.1
RNU6-735P NLK ENSG00000233952 HOXB-AS1 ENSG00000273352 ENSG00000259707 CYCS ENSG00000224027 HOATZ PIP4K2A RAC2 RN7SL187P CFL1 OR4Q3 AC012560.1 USP10 HDDC2 COQ10B LOC401442 ENSG00000260441 ENSG00000277468 AC026470.3 CHD3 FAM120AOS VGLL1
ENSG00000248652 ENSG00000248682 PPDPFL RNU5A-6P LINC00254 CASZ1 CSNK2A2 ENSG00000221184 AC016831.1 RN7SKP55 ENSG00000255123 ENSG00000248996 LGALS8 RPS26 ZNF446 MAGEB16 CDK1 NPDC1 ADNP ZNF627 AL139123.1 AL391261.2 NR2C1 PHF14 AC009965.1
GPBAR1 AC026414.1 RUFY3 NDUFAB1 ENSG00000213443 ENSG00000248092 SNORD114-28 KIF2A RPS17P16 TRMT11 PURA CEP135 SLC2A5 LOC105372969 AC007159.1 MEMO1 AL357078.1 MRPS10 CTPS1 CYTOR GPBP1 PLD6 ENSG00000219487 SNX31 LOC124900448
ARRDC2 WDR44 CHRNB4 KBTBD7 SP4 AC004908.2 H3P41 POLG RPUSD4 EMC7 INPP5D RNU6-1287P BMS1 CNOT1 GCDH CTSH BX284656.2 ENSG00000202360 TMEM33 AC012150.1 NBEA ERCC6L2 ALPK2 SNORD38A PTPRA
ALG5 SNORD116-24 PYCR2 NOPCHAP1 AL121809.2 TOP3B VPS50 EWSR1 GRAMD2A HNRNPK TIMM17A ENSG00000270980 ENSG00000249898 MTFR1L TFDP1 MIR153-1 MAST4 WDR93 H2AC8 ENSG00000227097 SFXN5 RPS6KB2 UNC5C PTPRJ TNK2
MANBAL ENSG00000252337 VMA12 SCAT2 PWWP3A GORASP2 RPL32 DISP3 RTN4R ENSG00000245970 AP003555.2 HTR1D ANKS1B TSFM DPY19L3 ENSG00000241095 LDAH AC135371.1 ENSG00000267336 PON2 H1-9P AL354919.2 TRGVB DEPDC1-AS1 PHKB
LOC124904544 RAD1 ENSG00000212961 ENSG00000253125 NSL1 ENSG00000258959 ZSWIM2 RPS29P14 RAPGEF4 KIF27 EDRF1-DT DYRK3-AS1 BMP2 POLR3E ENSG00000269373 SNORD56B RFC5 PLK1 PPP2R3A ENSG00000234219 RNA5SP269 ENSG00000218274 LZTR1 CCNG2 STOML2
B2M PGAP3 HCAR3 RPL27AP7 AL121890.2 AL032821.1 GCNT1P3 CHRNA3 OST4 RASSF7 ENSG00000241641 CCDC187 HNRNPR PDXP-DT IVNS1ABP CCDC70 MYCBP2-AS2 AMT THEM6 RPL21P21 AL138955.1 ANKRD53 ENSG00000216775 RNF138 ENSG00000256028
AL158834.1 AC087242.1 AC005786.2 MIR3937 FAM227A ENSG00000260498 CDC123 DPP9-AS1 NFYA C3orf62 SUGP1 TSPAN33 EREG ANKRD55-AS1 ENSG00000283189 AL160408.5 HEBP1 MATN1 CLINT1 RNA5SP327 MAPK9-DT RN7SL42P RPS19BP1 FOXN2 LINC01587
ANKH ENSG00000253330 OSGEPL1 AL355803.1 EIF2AP3 AL359095.1 OPRK1 TAF1A-AS1 ENSG00000264138 ENSG00000233081 C21orf91-OT1 MED28 GALK2 CNOT4 LOC93463 CDK5RAP3 ENSG00000260669 ENSG00000235058 ENSG00000256843 ENSG00000259132 FTX RNU6-1297P PPIAP32 ENSG00000230990 CNGA1
ENSG00000233509 PPP1R12A FBF1 SLC8A3 PDCD6 SLC30A8 TNFRSF10A EPHB4 JUP TNNC2 MYH9 ARTN CCL5 FZD4 ENSG00000236141 DUSP10 RNU6-507P LOC729254 ENSG00000273444 LRRC34 LINC02009 CATSPERD AL136115.2 RN7SL269P ENSG00000250213
ECM1P1 NONO RN7SL330P ENSG00000226149 UBR7 MIR2113HG ARSG CCHCR1 ENSG00000274520 HKDC1 TRIP4 WIPF2 EML3 NEO1 CYP4F22 TPCN1 CALU ENSG00000260475 WNK4 STRCP1 PDIA3 KISS1 MIR1294 ENSG00000237352 STAG3L4
SETX RRP8 UBE3D MIR6821 TARS3 PSD2-AS1 DNAH2 NFYB RNU6-609P ENSG00000256465 RNU6-338P AL137026.1 ATP5ME GBE1 SEL1L3 AC012306.2 LOC100128093 ACVR2B-AS1 HEPHL1 ENSG00000232229 PIGZ DMAP1 PSMD14 SINHCAF OR52N1
SETD4 SSRP1 SHB ZEB2 TMEM37 RNU7-21P CD6 STIP1 RPL26 SUSD6 SIL1 AL445190.1 ENPEP USF1P1 TNFRSF1A PBX3 TMEM135 ENSG00000255872 MRI1 PIK3CA-DT RRP9 AJ003147.1 METTL4 ENSG00000232136 OR10X1
AC022447.7 FAM110A PQBP1 RARA-AS1 PSMC6 HNRNPA3P8 DRD4 RER1 AL449423.1 ENSG00000279426 MINK1 SYDE2 TMEM160 FBXL4 ENSG00000228232 RPL27A AL160286.3 TCP1 ENSG00000248693 TEX264 ZFTRAF1 ENSG00000237879 SH2D4B CXCL10 PDHB
RIPOR2 PREX2 GLUD1P2 DIS3 DNM1 ENSG00000268083 KHDRBS2-OT1 ENSG00000253181 USP40 SNCB ANKRD61 ENSG00000229836 RNU6-9 ZNF544 LINC02356 AL049612.1 FANCI SYS1 C5orf46 USP3-AS1 ENSG00000223867 KIR3DP1 PSME2P2 AP001107.3 LOC100420569
EP400 AC025465.2 LOC107984399 PPP1R15A AP003400.1 RELL1 NSDHL COPG2 ZNF341-AS1 NIF3L1 ENSG00000275395 FDPS LINC02684 WDR97 OTX1 ENSG00000219951 RPS21 GRIN1 ENSG00000258072 ENSG00000234121 IL17C AL133387.1 MTFR2 GSX2 ARHGAP21
MAPK7 CNTN4 LDHB MACO1 FMN2 DPYS NR4A2 AC131235.3 AC036222.1 GARIN6 MIR4522 ARMCX6 ENSG00000213352 SPRR1B ALKBH3 ENSG00000219433 LYPD5 TSHZ3 MIR6877 ENSG00000269549 AL031056.1 DLX4 CFAP263 PPP2R5B LINC00708
PPA1 MAST1 MAP1LC3B2 HS6ST2 ALOX5AP CAPRIN2 GIT2 AC092265.1 SPAG6 SYS1-DBNDD2 PHACTR2 CHST3 RASSF3 RGS11 ESYT2 SEC61G OMA1 KRT10 EMC2 AC098850.2 SNX29 AC091053.1 ENSG00000249577 UTP4 ENSG00000279448
EEPD1 LINC02115 ENSG00000240006 ENSG00000268088 HDIP1 GPSM1 PCBP4 NAPEPLD ENSG00000225506 FAM149A NGRN OR2B7P RTN4IP1 GNPDA1 MUC19 PCDH12 ENSG00000267322 ENSG00000225194 MIR5689 LOC100422188 ENSG00000230192 IL27RA RPS7 SCAF8 DPH5
MIR130A H3-3A CRIPTO SNX16 RPL31P32 ZNF236-DT TPBG KTI12 ZNF608 PDZD2 OR10S1 KRIT1 AL137246.1 GMEB2 CENPP GEMIN2 ENSG00000276784 SAMD10 ATPSCKMT MPZL1 ZNF142 ENSG00000275033 ENSG00000258101 AC007601.2 ELAC1
SWAP70 EIF3KP1 ZBED5-AS1 ACTR3-AS1 GDAP1 HEATR6 ENSG00000249495 AC015871.4 SLC7A11-AS1 YIPF5 FAAH ZFAND2A IL11RA ENSG00000218596 ENSG00000270673 PDXP ETV7 ENSG00000258491 AC007881.3 STARD7 USF2 ENSG00000272677 EIF3J ENTPD3-AS1 AC100791.2
ENSG00000255109 EVI5L ENSG00000257360 TMEM184B PARPBP AL139420.2 FHL3 CPLANE1 ISM2 PPM1E RPL5P28 HDAC2 RBM26 WHSC1L2P MIR4766 ZDHHC18 ENSG00000251131 LOC101927253 RP1 SPATA13 NSRP1 ENSG00000272154 FCHSD1 SMG7-AS1 TIMELESS
TRIM22 ENSG00000255018 ENSG00000258752 PHYH TMEM255B EML6 LOC729998 ABCF3 ENSG00000204709 GFPT2 ZNF513 LSM8 LINC03234 LMNB2 SLC25A44 CFAP69 AP005329.2 LENG8 ENSG00000255239 AC090457.1 VN1R34P LOC100129573 DEK SPART-AS1 AMN1
ATP5F1A WNT5B VPS33B AF067845.4 AL031428.1 LOC124900268 ENSG00000213228 LOC100288416 LINC00293 DDX6 NEPRO-AS1 ALDH1L2 RNU1-19P LOC100421658 PJA1 MATR3 ENSG00000268744 MOCS1 TNNI2 PRKDC MIR151B SH3BGRL2 ATIC POLR3F ENSG00000256902
TMEM147-AS1 ZNF354A ENSG00000279256 SLC35D1 CDK2AP1 AC099677.4 MTHFD2P1 POLR3D AP001189.4 PCBP1-AS1 ENSG00000279865 AC064807.3 PAXIP1 TRIT1 ENSG00000274823 SH2D3A ABCC4 AC107398.3 C11orf24 MAP3K10 ENSG00000235847 RBM7 GOLGA4-AS1 ENSG00000257520 RPL31P9
JARID2-AS1 PTENP1 RPLP1 HGF ENSG00000274322 CDCP2 AC012358.3 LOC101927413 POLR2G ENSG00000231386 MAFB LINC02609 AC021237.1 LOC107985028 AC092117.1 AQP9 ENSG00000225603 FXYD6 PPP1R7 MIR4453HG EGFLAM-AS5 ZNF43 LINC01960 ASPDH ENSG00000280268
ZNF500 HSP90AA1 ZNF475 ENSG00000250519 TALDO1 IL1RAP LOC100128059 CLIC2 ENSG00000271741 GTPBP2 EIF4A2 ST6GALNAC5 ENSG00000230198 PRODHLP RPL13P PPFIBP2 MRPL10 AAAS SPACA5 SOD1P2 NDUFA12 DKK3 CAMK2D MIR4672 PPM1L
RPL9P3 STAT5A SLC17A8 MIR4518 NSMCE1 PDE8A TGOLN2 PNLDC1 ARHGEF12 AP003486.1 COQ6 TRBVA LINC00993 NDUFS7 CCT5P2 NOP10 ENSG00000219294 GABBR2 AP2M1 HECW2-AS1 TDRD10 SAV1 ENSG00000263788 ZNF41 FKTN-AS1
NSUN3 RNF125 ENSG00000263648 AC007249.1 GPR107 TMEM250 FAM156A FCRL2 ENSG00000229599 CRNKL1 TNRC6A ELF3 AC026470.2 MOB2 CFAP44 FILIP1L NSD3 AC124276.1 NKILA PRC1 ENSG00000279364 ENSG00000231856 ENSG00000261420 LINC00941 PRPF8
DIPK1A TRGV3 KHK AC026691.1 YKT6 UBAP2 SCRN3 ENSG00000260519 CALML5 PRAME LOC100288637 CAB39 CDADC1 BRI3 MED29 INO80 KCNG1 EFCC1 QSOX1 LOC105376219 MSMP AC090115.1 CPSF2 LINC00467 ENSG00000261559
APMAP LINC02377 SNHG8 RNU6-390P MAPK3 SLC17A4 COL19A1 MARCHF3 EGF GZMA DOCK10 RPL6P1 AC092143.2 AZIN1 KLK2 RPS27AP2 MX1 SP2 TDH IQGAP2-AS1 LINC01907 FRMD3 AC012213.4 PRUNE1 ENSG00000249590
LINC02763 KIF15 LINC00632 PSMG2 ENSG00000248374 USP46-DT FAM185A RFX3 ENSG00000229827 ILDR1 ZFAND6 TTC41P SAP130 PTGES2-DT DTNB SNORA36B ADRB1 SSR4 CEP152 GHR PRRT2 SMC6 AC099550.1 DNPEP PACS1
POLE2 RNU6-494P RN7SL361P IRS1 COL18A1-AS1 PLOD1 FAHD1 VWA5A ENSG00000259572 GTPBP3 ZNF655 TOR1A ENSG00000228837 TRMT61B SRXN1 ZNF274 AC021678.2 RPS29P22 TJP2 CDIPT H1-10 RBMXL1 CXCL13 FAM216B TGIF2
ZNF875 ENSG00000200084 RNU6-1292P ENSG00000275674 ZNF684 AL356017.1 ENSG00000254673 ENSG00000260347 PABIR1 ENSG00000266296 EPB41L5 ENSG00000223635 ENSG00000279814 RPAP3 FAM217B PRKD3-DT CDC14A ENSG00000279257 ENSG00000234062 RPL31P33 ENSG00000258677 FRAT2 AMANZI CLDND1 ENSG00000276538
AC006483.2 GLUL AC092813.2 SNORD98 MAPK8IP2 MRPL36 MIR1302-5 ENSG00000281656 EIF3B TGM1 LOC105376060 ENSG00000255432 DUSP14 LOC124906194 SAA2-SAA4 MYO1B ANKHD1-DT BZW1-AS1 ATP8B4-AS1 MEMO1P4 OR4A1P RAB40AL MSTN RAB4B SLC25A51P4
MIR1224 TIALD LINC01010 TNFAIP2 GARIN2 SLC50A1 ADAM12 NIM1K PUSL1 COPB2 CA5BP1 AP005329.3 ENSG00000229694 FAM3C TYR ENSG00000251187 CKLF ENSG00000264057 LINC02611 ZAR1L MRS2 ENSG00000204403 SRRD ENSG00000249362 KHDRBS2
DHX57 SRGN C2orf76 ENSG00000264668 LIN7B RBM39P1 CBLL1-AS1 ENSG00000224510 AL355596.1 AC025165.4 NR2C2 LOC105369736 MIR8082 C8B LINC01704 RPL28 MTMR12 ENSG00000225105 CPED1 SEPHS1 BCL7B ATP1A3 RGS5 ACTA2-AS1 LOC124900375
RPRD1A H2BC12 TM4SF20 FLYWCH2 MIR6796 JMJD1C HMGXB3 ENSG00000254749 ENSG00000278324 RSPH1-DT PNPO ENSG00000279068 BRD3OS AC008011.2 ENSG00000267581 CAD DUSP11 AC011287.2 MECP2 WASHC2FP AC008494.3 ENSG00000270623 DLG3 ARL2BPP10 PCNA
TBX2 ENSG00000234193 AC005154.3 PIGS AC073862.1 FBXO7 WDR53 LINC03015 EPB41L1 ENSG00000255390 EBLN1 RNU6-619P ACKR3 ENSG00000257531 SLC44A2 NCOA3 PRPF18 ENSG00000277809 ACSBG1 FAM234A LINC01229 RP2 TLR10 AC005355.1 RNA5SP174
DBN1 VSTM5 MRPS18A LINC01844 P2RY14 TNFSF13 RN7SKP141 MYL11 DDHD1 PFDN1 SYT12 RNF149 ENSG00000259319 ENSG00000232162 ENSG00000186854 KANK1-AS1 MGAT4A PIK3C2A PTPN5 SAP30BP-AS1 MEI1 FBXL13 CDK13 ENSG00000199218 PRKN
KRR1 RTBDN OR10Z1 LINC-PINT ENSG00000253186 ELAPOR2 ENSG00000253273 PDXDC1 C9 AP002993.1 CENPVL3 CDKAL1 EEF1A1 CDC37L1 PSMC1 AC243585.2 PHLDB1 ENSG00000205488 GTF2A1-AS1 ENSG00000251301 AC007389.5 ENSG00000257037 NKX2-6 BCLAF1 ENSG00000229715
SYF2 MIR7854 AC012055.1 PELP1 LAMC3 ENSG00000220635 MT-ND6 AC104458.1 CHRNB2 AC008957.3 STX6 RN7SL15P TLL1 GUCY2GP ENSG00000279562 ENSG00000267986 MYBL2 RNU6-756P CECR2 ENSG00000266117 SFMBT1 AP001893.1 AL390760.1 OR2F1 RNA5SP243
CYP4B1 ADH4 AC087190.2 SMIM14 FAM47E MAPDA IKZF4 UFSP1 SUPV3L1 LINC00604 UPF3B WDR87BP TAF6L DNAL1 COX6B2 U2SURP AC012615.2 ENSG00000225422 RNU6-921P AAR2 MRPS27 TBC1D22B PDIK1L FAM3A ENSG00000213149
RN7SL706P LOC105371022 ZNF174 ENSG00000249489 MEG3 CLOCK USP25 UFC1 ENSG00000279065 MCRIP1 AC117490.2 AL591721.1 CLNK ENSG00000236008 ABCA3 ENSG00000272459 RPS15P7 PAXBP1 MAP6 ENSG00000225711 SLC22A3 NHEJ1 HNRNPH3 RNASE11 OTUB1
TAGAP PMM1 AFG2A LINC00426 ENSG00000279427 TNFRSF19 AL139288.1 RN7SL834P MIR6509 MRPL39 CD99 PSG7 JPH4 NAT10 RSL1D1 PIK3R4 USP30 LARP1 ENSG00000235861 AC016738.1 PARAIL GPT2 AL050331.2 THUMPD1 MUC3A
SIX4 MBD1 DEAF1 GLUD1P3 RAB11B MRPS7P1 AC012170.3 ZNF606-AS1 IL1R2 ITGB5 TAS2R20 CCDC134 ACOX2 AC048383.1 PEX11G PNRC2 SEC14L5 TTC39A-AS1 AL157786.1 YEATS2 ZNF226 LOC124903398 MT-TI SPATA1 RHEB
RNU6-743P ZNF709 ENSG00000280139 ENSG00000245904 ACBD4 STBD1 AC017067.1 LINC00919 A4GNT ENSG00000111671 RABAC1 NARF C6orf163 GS1-24F4.2 ENSG00000230482 CMPK1 SLC12A2 ENSG00000279461 EME1 RSKR TSSC4 NDUFB9P3 CREB3L1 STUB1 AL360169.1
HSPA8 SERPINA7 ENSG00000255409 LOC124900553 VAV2 ENSG00000269054 DUSP12P1 ENSG00000132204 RNU6-1109P AL356441.1 MIR4293 MTMR4 SERPINA5 FERMT2 SH3BP4 ATP5MGP3 AP1S2 RRM1 ZNF589 P2RX6 DNAJB2 PSMD4 ENSG00000283202 LOC105369167 AC012615.1
ENSG00000255121 TUBB8P11 XYLB ENSG00000253225 ITGA11 RPL7P1 DCAF7 RNA5SP47 IGBP1 CERS5 LINC00533 FBXO17 CHGA GJA8 RNA5SP446 MBD6 RCOR2 FYB2 ENSG00000253720 ZDHHC24 PAX8-AS1 ENSG00000279774 FADS1 TTI1 MIR4786
ZNF740 AC010735.2 GTSE1-DT MIR223HG PSMG4 SDHAP1 RPL7L1P8 H6PD LINC01893 MIR548F4 IGHVII-26-2 LCAT SNHG1 AC004494.1 PTPRG H3P13 ENSG00000279002 AC072062.1 LINC02242 R3HDM1 AC011495.3 SCAMP5 AC073127.1 PRSS23 DRG1
ENSG00000225209 CD99P1 AC073283.2 STING1 AC107973.1 KRT26 FAUP3 CSF1 ENSG00000228143 LHFPL3-AS1 QPCTL ENSG00000250725 ZBED6 POLR2L MIR4483 SLC25A13 TRIM60P14 GNA15-DT GINM1 ENTREP2 HELZ AC135048.2 IQGAP1 ENSG00000279410 CHCHD3
LINC01982 ASCL5 RNU6-982P SPESP1 SH2B1 SEMA4B EXOC5 SUSD4 CAP1P2 ENSG00000260186 TDH-AS1 RN7SK KRTAP2-3 MIR4257 SDAD1 TMEM216 LTO1 H2BC4 SCAMP2 DDIT4-AS1 CASKIN2 COMMD10 TFPT C1GALT1C1L GOLT1B
RNU6-490P LOC101928107 FAM3D-AS1 BMS1P4 FABP5P3 ZFAS1 PTMA ENSG00000268847 NAALADL1 RNU6-27P MSH3 PIGH FUT4 MFN1 AC087664.1 TRIM52 ARL10 AC104564.4 PRUNE2 AL390763.1 RNF24 PSD3 CYB5R1 P4HB ENSG00000260860
NSMF NOL4 KPNA5 ENSG00000231646 LINC01215 ZNF583 ENSG00000228801 AC009127.1 AMZ1 POM121 UBE2L5 ENSG00000234770 ENSG00000253234 TFAP2E-AS1 ZNF554 ENSG00000231471 ENSG00000258692 COLQ AC096558.2 AC027449.1 TRAPPC6B MTNAP1P1 AIMP1 MIR3613 AL359182.1
ANKRD34C-AS1 JAK2 CIRSR DHRS1 ERG28 TSNAX-DT RN7SL594P ENSG00000279146 EBLN3P CFAP210 LRRC70 DPP6 ENSG00000237004 FUT6 ENSG00000228823 NDC80 ZNF783 GPX7 C1orf116 AL355994.3 ANAPC15 DYRK4 RPL29 ENSG00000244167 OASL2P
AC108727.2 GOLGA1 LOC102723690 ENSG00000267173 MFSD12 RHOA CFAP68 FBLN1 CHM PANO1 AC107308.1 EFNB2 C12orf75 CYB561 UBL7-DT ARHGEF4 TECPR2 ENSG00000233661 ZNF286B MTND6P22 AURKB HCG9 RPL36 ASPG ENSG00000197099
LOC107986453 ENSG00000267487 PRKCZ TAF8 KPNA7 ENSG00000229612 COL6A4P1 ENSG00000274864 TCF25 MTCO2P8 SET OSBPL8 AHRR TSC22D2 RXRG RNFT1 PGCKA1 CENPX HDLBP ENSG00000242242 YIPF3 SNHG5 METTL16 KLHL4 ENSG00000233590
RCE1 JAZF1 HRH2 AC136475.3 AKAP8 LARP4 EARS2 C19orf81 AC068675.1 USP3 GAA RPL23AP85 RBM12B-DT LINC01116 RNF169 SIDT2 SLC39A14 STAG1-DT RN7SL411P MAP4K3-DT GUSBP11 RNU6-552P AC006064.1 PTPRN2 LOC124902477
FABP12P1 ELOVL2-AS1 ZNF607 CIMAP1B NABP2 ALDH1A3 PPP1R26-AS1 OPA3 ACSS2 CMC1 ARHGAP19 RIPPLY2 KRTAP3-4P ENSG00000254929 FNTB LINC01703 XXYLT1 SRRM3 AC091212.1 DDX10 SURF2 AC092435.1 LOC100421336 SPNS1 SSR4P1
AL606970.2 TUBB1 MFNG RPS12P31 MGP ATG4B ENSG00000276923 SLAMF8 KLHL20 CORO7-PAM16 LRRC51 CBX4 MIR335 DOP1B PPIL2 ENSG00000267360 CSH2 AC007250.1 NCAPG UFM1 SSNA1 ASPHD2 C12orf57 ENSG00000274693 ATP6AP2
ENSG00000238287 ENSG00000228430 PGD SPATS2L MIR548I1 RND1 KATNAL2 FGF13 COL9A1 AP000757.2 PRELID3BP5 EBAG9 ENSG00000279063 NTNG2 DCUN1D1 CNST AIDA ALDOB BMI1 ENSG00000224614 HLA-DRA RAD9B CHFR LOC124907998 MSH5
MGAT3 TAC1 NPAS1 OSBP MANEA PCBP2 ADD2 TMEM176A ENSG00000235013 AKAP17A ENSG00000255730 WDSUB1 SOCS3-DT RPL7AP5 AKT1 OR6R1P OR6B3 LTBP3 PPARA LOC105371200 EFL1 SMIM15 CYTH3 MORN1 SPOCK1
RPL27P3 CETN3-AS1 AF107885.2 ENSG00000259045 ENSG00000214821 GIMAP3P VAPA COL12A1 AEBP2 MACF1 ALDH8A1 ENSG00000262099 OR4C6 KIF1C SCRT2 SHMT2 CACNB4 TFPI2 LYG2 UQCC3 ANXA7 ASCL3 EXOC2 EEF1AKMT1 ENSG00000229431
TRIOBP NUAK1 KHNYN ENSG00000255010 ASPSCR1 LINC02209 G6PD TGFBI TPRG1L SLC44A1 ENSG00000270593 AC079949.2 PRKCH-AS2 SLTM MAP3K19 CFAP20DC-AS1 ERCC4 ARMCX2 MCUB OPA1 ENSG00000278077 SSC4D MYO7A ENSG00000227038 LOC284788
PHF1 LOC101927657 TNS2-AS1 AGTRAP HLTF-AS1 MIR8063 UNKL DHX29 RB1CC1 UGT1A6 ENSG00000233055 IPO13 AL731566.3 LRRC26 SEMA3A MYH9-DT ENSG00000255568 PPP2R5D RN7SL401P ENSG00000229906 MRPS14 LIM2 ERAP2 TLK2 AF129075.2
ITGB3BP PABPN1 RAPGEF6 MIR4749 PAQR5-DT ZNF394 MFF-DT SERTAD4 LOC124900270 ENSG00000282840 TTC39B LOC124903372 ENSG00000259569 AC109347.2 GPLD1 HES6 LOC107986951 ENSG00000229931 SAP30BP RN7SL370P LOC101929270 PRSS33 ADK H2AC14 RNU6-961P
GSTZ1 ESR2 ENSG00000215871 FAM86HP SERPINI1 KRT14 PCDHAC1 CHKB-DT HSPB7 CACNA1G-AS1 GIRGL SNRPD2 ENSG00000270575 ANKZF1 DNAAF4 AC079921.2 NEDD4 LOC100996437 MXRA7 PLEKHF2 AC011483.1 ENSG00000259500 SLC35A3 PBXIP1 RPL31P42
WBP2NL SLC17A3 ENSG00000283156 GABPB2 TBC1D9 CALHM2 TESK2 CCDC77 LINC03078 BCAP29 TRHDE AL136537.1 ENSG00000233460 ATF6-DT AL357375.1 YES1 AL021707.5 SPIN2B CORIN ENSG00000259595 TMEM50A AC104411.1 NRP2 PARP11-AS1 ENSG00000260549
LOC124904039 GGTA1 MROH7-TTC4 LINC01829 SGSH HABP4 PREP RPSAP62 RUNX1T1 PGA5 AL136301.1 DNAJC18 NAAA IFT80 AL355483.1 ENSG00000280264 ATP13A4 ENSG00000230502 H4C12 CCDC122 PTGES3L TMTC2 ENSG00000251552 ENSG00000214992 MYL12A
ENSG00000260851 DCBLD1 RN7SL402P LINC02682 ZNF276-AS1 AC020907.4 ENSG00000235848 AC051619.4 AC090607.5 LINC01140 AC005256.1 FOSL2-AS1 JAM3 SPATS2 RPS2P10 AL031674.1 MIER2 HSPA5-DT CWC22 DAPK1 AC006449.6 GNAT3 TTLL11 HYAL3 LOC124902453
ADH7 PDLIM2 NCAPGP2 ACVR1B AC007923.1 ALCAM ENSG00000238178 PAX7 ENSG00000277500 CRHR1 ALMS1P1 C3orf38 RAB32 RNA5SP384 EDNRA OCRL KRTAP27-1 VPS35 KRTAP9-8 RPS12P25 AC068898.2 PRMT5 RPS15AP18 AC009464.1 ENSG00000173810
MT1H SSPN P2RY2 ZNF766 RPL37P7 UBE2D2 MPST NCOA7 HARS1 LINC00261 EP400P1 SLC10A4 ENSG00000270447 CYP26C1 ENSG00000272888 GGPS1 KLK3 UBAC1 ALG10 CACUL1 ENSG00000272822 AC006026.3 SSBP3 HMG20B LOC124900185
PDE4D MIR2117HG XPO7 ISL1-DT THOC5 MAP2K7 UNC80 FAT2 ENSG00000259078 YARS1 ENSG00000250290 ENSG00000137843 MIR182 NUMBL CDKL3 LINC00606 PHETA1 XPNPEP3 ACER2 HYKK BFSP2-AS1 ENSG00000279384 ENSG00000203804 ENSG00000241767 AC091231.1
CEP170 PTPMT1 UBA2 RAB5A SLC9A5 AP001922.6 KLC4 MMADHC-DT SAT2 STRADA HLA-DQB2 RASSF1 MITF AL445490.1 CWC25 GMDS-DT LINC02541 AL137076.1 ZPBP2 AC006504.7 PANK3P1 ATXN2 RN7SL657P AL445307.1 SLC35F1
SLC12A9-AS1 CYGB ENSG00000260927 AC108066.1 HDDC3 FBXO32 PPM1K-DT IKBKE-AS1 SH3BGRL MAGEH1 EML5 C9orf78 AC061961.1 RARA NAV2-AS3 ENSG00000233419 CAPNS2 DPH3 CPT1A ENSG00000271980 WSB2 ZNF507 BPIFC LOC124903587 C5orf58
RPL36AP38 SLC27A3 PRRT1 TACC3 ENSG00000280046 ENSG00000265936 LOC124904362 LAMP5-AS1 LOC100420775 SLC75A1 TGM2 ASS1P1 CCR1 AVL9 LINC02583 ENSG00000259763 LIMK1 KRTAP12-3 LNX2 MIR210HG EEF2 ENSG00000235084 BLVRA ENSG00000283467 RPL35AP3
LPCAT1 OR10A4 NUTM1 ENSG00000279939 ENSG00000217566 ACIN1 ENSG00000224321 P2RX2 TNRC6B ENSG00000277602 PAK1 DPY19L3-DT TRAJ53 CBX5 CFAP126 HSD17B4 RB1 QKI LMX1A CD27-AS1 JMJD8 LMTK2 SLC1A2-AS2 ENSG00000232542 MAP4K2
AC114550.2 ENSG00000235964 GAPDH MAGEB10 FBXW7 HRCT1 ENSG00000231920 LINGO1 MAP7D3 AL445309.1 CAPN8 MIR3188 ENSG00000261448 ENSG00000236514 INPP5A H1-2 LRIG3 EDN1 C1orf21-DT ENSG00000253525 ZNF512B DCXR-DT MIX23 LIN54 MIR186
IL33R ICE1 ENSG00000225943 GUSBP1 ZCCHC18 ALG11 PARS2 ZNF780B BPIFB1 AC109492.1 GTF3C2-AS2 MECOM NHP2 TUBAP11 PKN3 ZMYND8 PIK3R2 PGPEP1L FEM1B AC005261.3 MMS19 AC073389.1 SPRED1 ENTPD5 AC104187.1
ENSG00000248278 AC015712.4 C4orf50 PRKCQ EVC2 SLC5A11 DDX11-AS1 ZSCAN1 AL080317.1 ENSG00000256171 ENSG00000258968 AC005920.3 RNF32-AS1 AC022726.2 ENSG00000105889 AL008636.1 IDH1 PLA2G4D ENSG00000261635 ANKRD31 PIGBOS1 ENSG00000264575 LYPLA1 MYH13 AC022034.4
ZNF74 KCNIP4 ANGPTL6 HOXA10 NDUFB2 RNU2-37P TRAPPC1 LINC03007 KHDRBS1 LOC124900217 KRT18P31 PRDM10 ARPC4-TTLL3 NDUFV3 SDR39U1 AC090948.3 AL078581.2 NFE2L3 LOC124902105 LINC01909 WFDC5 ROCK2 ENSG00000231568 SREBF2 RUFY2
ZFPM2 BOD1L1 RNU6-1311P CA14 H3-3B RN7SL503P PTGR1 SRI-AS1 CRTAP INO80B-WBP1 SLC22A11 RHEX ENSG00000223725 UBA7 ZC3H18 SEC24B-AS1 AC007529.1 SH3BP5 DNASE1 ENSG00000223353 RAMAC TINAGL1 AC009229.3 COA1 PCDH17
MPC1 CAPZA3 ENSG00000279324 TULP3 DDX1 RPL12P10 ASF1A DDR1 CILP2 IRS2 TRAV41 C8orf44 FZD9 ENSG00000233491 ATRX PIAS1 IFNLR1 ENSG00000279654 DHX35 SRCAP-AS1 LIPG E2F3 ZBTB18 ENSG00000259251 ARL8B
KLHDC9 POPDC1-AS1 ENSG00000273571 SPIRE1 AC007114.2 LOC100419684 PROX1 ADAM8 MRPL12 RAD54B PSMD7 ENSG00000236456 AC002550.2 ZNF491 AC099552.3 CSF3 NANOS1 VAMP2 IFI6 RALBP1 ENSG00000180150 RYR3 LIPF AL691432.2 CDK6-AS1
